# progressive familial intrahepatic cholestasis 4

Organism: Danio rerio
Source: Alliance of Genome Resources disease annotations
Evidence codes: IEA electronic annotation

A progressive familial intrahepatic cholestasis characterized by autosomal recessive inheritance that has material basis in mutation in the TJP2 gene on chromosome 9q21.

Associated genes (2):
- tjp2b (tight junction protein 2b (zona occludens 2)): implicated via orthology, IEA based on TJP2 (Hsa)
- tjp2a (tight junction protein 2a (zona occludens 2)): implicated via orthology, IEA based on TJP2 (Hsa)

Identifier: DOID:0070224
Synonyms: PFIC4; TJP2 deficit
Parent terms: is a autosomal recessive disease; is a progressive familial intrahepatic cholestasis
